Organism: Homo sapiens
Source: miEAA, miRPathDB GO Biological process mature

microRNAs (15):
hsa-miR-130a-3p, hsa-miR-130b-3p, hsa-miR-132-3p, hsa-miR-142-3p, hsa-miR-145-5p, hsa-miR-146a-5p, hsa-miR-200b-3p, hsa-miR-200c-3p, hsa-miR-206, hsa-miR-21-5p, hsa-miR-29a-3p, hsa-miR-29b-3p, hsa-miR-3675-5p, hsa-miR-376c-3p, hsa-miR-429

microRNA set: regulation of innate immune response
